Organism: Candida dubliniensis CD36
Source: Gene Ontology annotations
Aspect: biological process
Evidence codes: IEA electronic annotation

Genes annotated directly (3):
- APM1 (Apm1p): acts upstream of or within, IEA
- CD36_51900 (uncharacterized protein): acts upstream of or within, IEA
- PEP1 (type I sorting receptor): acts upstream of or within, IEA

GO term: Golgi to endosome transport
The directed movement of substances from the Golgi to early sorting endosomes. Clathrin vesicles transport substances from the trans-Golgi to endosomes.
Identifier: GO:0006895
Synonyms: Golgi to endosome vesicle-mediated transport; TGN to endosome transport; trans-Golgi to endosome transport
Parent terms: is a post-Golgi vesicle-mediated transport; is a cytosolic transport
